Disease: developmental and epileptic encephalopathy
Species: Rattus norvegicus
Database: Rat Genome Database disease ontology annotations
Description: An electroclinical syndrome characterized by epileptiform activity and at least one other pathology that together contribute to cognitive and behavioral impairments including developmental delay or regression with onset anywhere from birth to adulthood.
Identifier: DOID:0112202
Parent terms: is a electroclinical syndrome
Child terms with annotated genes: developmental and epileptic encephalopathy 111 (1); developmental and epileptic encephalopathy 112 (1); developmental and epileptic encephalopathy 113 (1); developmental and epileptic encephalopathy 114 (1); developmental and epileptic encephalopathy 115 (1); developmental and epileptic encephalopathy 120 (1); developmental and epileptic encephalopathy 121 (1); developmental and epileptic encephalopathy 122 (1); developmental and epileptic encephalopathy 9 (2); developmental and epileptic encephalopathy 118 (1); congenital disorder of glycosylation type IIm (2); developmental and epileptic encephalopathy 64 (2); developmental and epileptic encephalopathy 31B (1); developmental and epileptic encephalopathy 96 (1); developmental and epileptic encephalopathy 109 (1); developmental and epileptic encephalopathy 6B (1); developmental and epileptic encephalopathy 85 (1); developmental and epileptic encephalopathy 90 (1); developmental and epileptic encephalopathy 95 (1); developmental and epileptic encephalopathy 97 (1); developmental and epileptic encephalopathy 98 (1); developmental and epileptic encephalopathy 99 (1); developmental and epileptic encephalopathy 100 (1); developmental and epileptic encephalopathy 101 (1); developmental and epileptic encephalopathy 102 (1); developmental and epileptic encephalopathy 103 (1); developmental and epileptic encephalopathy 104 (1); developmental and epileptic encephalopathy 105 (1); developmental and epileptic encephalopathy 106 (1); developmental and epileptic encephalopathy 107 (1); developmental and epileptic encephalopathy 108 (1); developmental and epileptic encephalopathy 110 (1); developmental and epileptic encephalopathy 116 (2); multiple congenital anomalies-hypotonia-seizures syndrome 2 (1); developmental and epileptic encephalopathy 8 (1); developmental and epileptic encephalopathy 56 (1); developmental and epileptic encephalopathy 55 (1); developmental and epileptic encephalopathy 57 (2); developmental and epileptic encephalopathy 58 (1); developmental and epileptic encephalopathy 59 (1); developmental and epileptic encephalopathy 39 (1); developmental and epileptic encephalopathy 18 (3); developmental and epileptic encephalopathy 15 (1); developmental and epileptic encephalopathy 23 (1); developmental and epileptic encephalopathy 32 (1); developmental and epileptic encephalopathy 38 (1); developmental and epileptic encephalopathy 54 (3); developmental and epileptic encephalopathy 50 (1); developmental and epileptic encephalopathy 62 (1); developmental and epileptic encephalopathy 11 (50); Dravet syndrome (7); developmental and epileptic encephalopathy 44 (1); developmental and epileptic encephalopathy 47 (1); developmental and epileptic encephalopathy 63 (1); developmental and epileptic encephalopathy 40 (1); developmental and epileptic encephalopathy 45 (1); developmental and epileptic encephalopathy 24 (1); developmental and epileptic encephalopathy 65 (1); developmental and epileptic encephalopathy 19 (1); developmental and epileptic encephalopathy 60 (1)
Evidence codes: ISO sequence orthology; ISS sequence or structural similarity

Genes annotated directly (47):
- Ptpn23 (protein tyrosine phosphatase, non-receptor type 23): ISO from ClinVar PMID:25741868
- Cacna1a (calcium voltage-gated channel subunit alpha1 A): ISO from ClinVar PMID:25741868
- Arhgef15 (Rho guanine nucleotide exchange factor 15): ISO from ClinVar PMID:16199547; ISO from ClinVar PMID:25741868
- Cacna2d2 (calcium voltage-gated channel auxiliary subunit alpha2delta 2): ISO from ClinVar PMID:16199547
- Ano4 (anoctamin 4): ISO from ClinVar PMID:25741868
- Gnao1 (G protein subunit alpha o1): ISO from ClinVar PMID:10419452; ISO from ClinVar PMID:25640679
- Chd2 (chromodomain helicase DNA binding protein 2): ISO from ClinVar
- Kcnq2 (potassium voltage-gated channel subfamily Q member 2): ISO from ClinVar PMID:10363917; ISO from ClinVar PMID:10482260; ISO from ClinVar PMID:14534157
- Kcnh1 (potassium voltage-gated channel subfamily H member 1): ISO from ClinVar PMID:25741868
- Szt2 (SZT2 subunit of KICSTOR complex): ISO from ClinVar PMID:25741868
- Hcn1 (hyperpolarization-activated cyclic nucleotide-gated potassium channel 1): ISO from ClinVar PMID:25640679
- Snap25 (synaptosome associated protein 25): ISO from ClinVar PMID:25741868
- Atp2b2 (ATPase plasma membrane Ca2+ transporting 2): ISO from ClinVar PMID:25741868
- Slc32a1 (solute carrier family 32 member 1): ISO from ClinVar PMID:25741868
- Alg13 (ALG13, UDP-N-acetylglucosaminyltransferase subunit): ISO from ClinVar PMID:25741868
- Scn2a (sodium voltage-gated channel alpha subunit 2): ISO from ClinVar PMID:20371507
- Hecw2 (HECT, C2 and WW domain containing E3 ubiquitin protein ligase 2): ISO from ClinVar PMID:25741868
- Atp1a2 (ATPase Na+/K+ transporting subunit alpha 2): ISO from ClinVar PMID:25741868
- Csnk2b (casein kinase 2 beta): ISO from ClinVar PMID:25741868
- Sptan1 (spectrin, alpha, non-erythrocytic 1): ISO from ClinVar PMID:16199547; ISO from ClinVar PMID:25640679
- Slc12a5 (solute carrier family 12 member 5): ISO from ClinVar PMID:25741868
- Scn8a (sodium voltage-gated channel alpha subunit 8): ISO from ClinVar PMID:12374766; ISO from ClinVar PMID:16199547
- Tnk2 (tyrosine kinase, non-receptor, 2): ISO from ClinVar PMID:25741868
- Cux2 (cut-like homeobox 2): ISO from ClinVar PMID:25741868
- Itpa (inosine triphosphatase): ISO from ClinVar PMID:26224535
- Kcna3 (potassium voltage-gated channel subfamily A member 3): ISO from ClinVar PMID:25741868
- Ppt1 (palmitoyl-protein thioesterase 1): ISO from ClinVar PMID:10191109
- Pigq (phosphatidylinositol glycan anchor biosynthesis, class Q): ISO from ClinVar PMID:25741868
- Chd1 (chromodomain helicase DNA binding protein 1): ISO from ClinVar PMID:25741868
- Cacna1e (calcium voltage-gated channel subunit alpha1 E): ISO from ClinVar PMID:17660294
- Kcnc2 (potassium voltage-gated channel subfamily C member 2): ISO from ClinVar
- Scn1a (sodium voltage-gated channel alpha subunit 1): ISO from ClinVar PMID:10486327; ISO from ClinVar PMID:14738421; ISO from ClinVar PMID:27864847; 3 more
- Kcnh5 (potassium voltage-gated channel subfamily H member 5): ISO from ClinVar PMID:28492532
- Gria3 (glutamate ionotropic receptor AMPA type subunit 3): ISO from ClinVar PMID:25741868
- Chrna2 (cholinergic receptor nicotinic alpha 2 subunit): ISO from ClinVar PMID:25741868
- Kcnb1 (potassium voltage-gated channel subfamily B member 1): ISO from ClinVar PMID:25741868
- Scn3a (sodium voltage-gated channel alpha subunit 3): ISO from ClinVar PMID:10051516
- St3gal3 (ST3 beta-galactoside alpha-2,3-sialyltransferase 3): ISO from ClinVar PMID:16199547
- Dnm1 (dynamin 1): ISO from ClinVar PMID:20428113
- Stxbp1 (syntaxin binding protein 1): ISO from ClinVar PMID:16199547
- Sec24c (SEC24 homolog C, COPII component): ISO from ClinVar PMID:25741868
- Ryr3 (ryanodine receptor 3): ISO from ClinVar PMID:25741868
- Slc25a22 (solute carrier family 25 member 22): ISO from ClinVar PMID:15592994
- Kcnc1 (potassium voltage-gated channel subfamily C member 1): ISO from ClinVar PMID:25741868; ISS from MouseDO
- Mast3 (microtubule associated serine/threonine kinase 3): ISO from ClinVar PMID:25741868
- Pcdh19 (protocadherin 19): ISO from ClinVar PMID:25741868
- Grin2b (glutamate ionotropic receptor NMDA type subunit 2B): ISO from ClinVar PMID:25741868

Further genes annotated to more specific terms (200):
Aars1 Abca2 Actl6b Adam22 Agpat2 Aldh1b1 Alg10 Ank2 Ank3 Ankef1 Ap2m1 Ap3b2 Arhgef9 Arv1 Arx Aspm Atp1a3 Atp6v0a1 Atp6v1a Baiap2 Bax Brat1 Brsk2 C8g Cacna1c
Cacna2d1 Cacng2 Cad Ccdc183 Cdh1 Cdk19 Cdkl5 Celf2 Cfap96 Champ1 Chd8 Clcn3 Cnot1 Cnot3 Cnpy3 Cntn2 Cplx1 Csde1 Ctnnd2 Ctr9 Cul3 Cyfip2 Dalrd3 Dennd5a Depdc5
Dmxl2 Dock7 Dpp6 Dpp7 Dyrk1a Edf1 Eef1a2 Egfl7 Ep300 Epb41l1 Fbxo28 Fbxw5 Fgf12 Fgf13 Frrs1l Fut7 Fzr1 Gabbr2 Gabra1 Gabra2 Gabra5 Gabrb1 Gabrb2 Gabrb3 Gabrg2
Gad1 Gigyf1 Gls Glul Got2 Grin1 Grin2a Grin2d Guf1 Hao1 Hid1 Hnrnpu Il6st Irf3 Islr2 Jag1 Kcna2 Kcnt1 Kcnt2 Kmt2c Lcn10 Lcn12 Lcn6 Lcn8 Lgi1
Lhx2 Lonp1 Mamdc4 Man1b1 Mapk8ip3 Mbd5 Mdga2 Mdh1 Mdh2 Mecp2 Med27 Mir126b Mkks Napb Nckap1 Necap1 Neurod2 Nipbl Npdc1 Nprl3 Nr4a2 Nrxn1 Nrxn2 Nsf Nsun6
Ntrk2 Nudt2 Nusap1 Opa1 Pacs2 Pak5 Pars2 Paxx Phactr1 Phpt1 Piga Pigb Pigp Pigs Plcb1 Plcb4 Pnkp Pnpla8 Ppp2r1a Ppp3ca Ptgds Ptpn4 Rabl6 Reps2 Rhobtb2
Rnf13 Sapcd2 Sash1 Scaf4 Scn1b Scn9a Shank1 Shank2 Sik1 Slc13a5 Slc1a2 Slc25a12 Slc35a2 Slc38a3 Slc6a1 Slx4ip Smap1 Smc1a Snapc4 Snf8 Snx27 Ssx1 Sv2a Syngap1 Synj1
Taf1c Tbc1d24 Tcf7l2 Tert Tmem141 Tmem250 Tmem63b Tmx4 Tor4a Traf2 Trak1 Trnt1 Uba5 Ufsp2 Ugdh Ugp2 Wdfy3 Wdr47 Wwox Xpo1 Ythdf3 Ywhag Yy1 Zfp292 Zp2
